Organism: Bos taurus
Source: Gene Ontology annotations
Aspect: molecular function
Evidence codes: IBA biological aspect of ancestor; IEA electronic annotation; ISS sequence or structural similarity

Genes annotated directly (2):
- PPIP5K1 (diphosphoinositol pentakisphosphate kinase 1): enables, ISS; IBA; IEA
- PPIP5K2 (diphosphoinositol pentakisphosphate kinase 2): enables, IBA; IEA

GO term: 5-diphosphoinositol pentakisphosphate 1-kinase activity
Catalysis of the reaction: ATP + 1D-myo-inositol 5-diphosphate pentakisphosphate = ADP + 1D-myo-inositol bisdiphosphate tetrakisphosphate.
Identifier: GO:0033857
Parent terms: is a diphosphoinositol pentakisphosphate kinase activity
